# increased Harderian gland adenocarcinoma incidence

Organism: Mus musculus
Source: Mouse Genome Informatics, Mammalian Phenotype annotations of single-gene genotypes

greater than the expected number of a malignant neoplasm of acinar epithelial cells in the Harderian gland, occurring in a specific population in a given time period; these usually are larger than adenomas and may cause facial selling and/or exophthalmos; they are highly cellular and disorganized compared to adenomas, with piling up of pleomorphic cells; areas of medullary or solid growth patterns are common; there may necrosis or hemorrhage, invasion beyond the orbit, and distant metastasis to the lungs, local lymph nodes, thymus or liver

Genes whose perturbation gives this phenotype (1):
- Atad5 (ATPase family, AAA domain containing 5): Atad5<Gt(RRF055)Byg>/Atad5<+> PMID:21901109

Identifier: MP:0014128
Parent terms: is a increased Harderian gland tumor incidence
